Compound: disulfiram
Species: Homo sapiens
Database: DSigDB
Evidence: approved drug, ChEMBL activity

Targets (23):
- ADRB2 (adrenoceptor beta 2): Potency 651.3 nM
- AGTR1 (angiotensin II receptor type 1): IC50 6637.0 nM
- ALDH1A1 (aldehyde dehydrogenase 1 family member A1): Potency 199.5 nM; Potency 100.0 nM; Potency 281.8 nM; Potency 177.8 nM
- ATAD5 (ATPase family AAA domain containing 5): Potency 18348.9 nM
- CBFB (core-binding factor subunit beta): Potency 281.8 nM
- CBX1 (chromobox 1): Potency 17782.8 nM; Potency 28183.8 nM
- CYP1A2 (cytochrome P450 family 1 subfamily A member 2): AC50 6309.57 nM; AC50 1584.89 nM
- CYP2C19 (cytochrome P450 family 2 subfamily C member 19): AC50 794.33 nM; Potency 794.3 nM; AC50 5011.87 nM; Potency 5011.9 nM
- CYP2C9 (cytochrome P450 family 2 subfamily C member 9): Potency 2511.9 nM; AC50 2511.89 nM; Potency 398.1 nM; AC50 398.11 nM
- CYP3A4 (cytochrome P450 family 3 subfamily A member 4): AC50 7943.28 nM; Potency 15848.9 nM; Potency 7943.3 nM
- EHMT2 (euchromatic histone lysine methyltransferase 2): Potency 1337.1 nM; Potency 1258.9 nM; Potency 3548.1 nM; Potency 891.3 nM
- GMNN (geminin DNA replication inhibitor): Potency 21267.1 nM; Potency 14581.0 nM; Potency 15.1 nM; Potency 30.0 nM
- HPGD (15-hydroxyprostaglandin dehydrogenase): Potency 3162.3 nM; Potency 3981.1 nM; Potency 2818.4 nM; Potency 2511.9 nM
- HSD17B10 (hydroxysteroid 17-beta dehydrogenase 10): Potency 158.5 nM
- HSP90AA1 (heat shock protein 90 alpha family class A member 1): AC50 5178.0 nM
- KDM4A (lysine demethylase 4A): Potency 79432.8 nM
- MPHOSPH8 (M-phase phosphoprotein 8): Potency 10000.0 nM
- MTOR (mechanistic target of rapamycin kinase): Potency 1849.3 nM
- NFKB1 (nuclear factor kappa B subunit 1): Potency 7079.5 nM
- RGS4 (regulator of G protein signaling 4): Potency 1062.1 nM
- RUNX1 (RUNX family transcription factor 1): Potency 794.3 nM; Potency 281.8 nM
- THPO (thrombopoietin): Potency 398.1 nM
- VDR (vitamin D receptor): Potency 3162.3 nM; Potency 11220.2 nM; Potency 5011.9 nM; Potency 1258.9 nM
